Organism: Mus musculus
Source: miEAA, miRTarBase mature

microRNAs (2):
mmu-miR-1199-5p, mmu-miR-34b-5p

microRNA set: Kcnd3
